# BPTF (bromodomain PHD finger transcription factor)

Organism: Homo sapiens
Source: GTRD 20.06
Method: at least one ChIP-seq meta-cluster of the factor in the promoter, -1000 to +100 bp from the transcription start site

Bound genes (1441):
A1CF, ABCA13, ABCA9, ABCB4, ABCB9, ABCC5, ABLIM2, ABT1, ABTB3, AC004231.3, AC004702.1, AC004828.1, AC005180.1, AC007620.3, AC007687.1, AC007849.1, AC008676.1, AC009088.2, AC009686.1, AC010307.3, AC010719.1, AC011603.3, AC012038.1, AC012291.2, AC012442.2,
AC013724.1, AC015813.1, AC016257.1, AC016877.3, AC018442.2, AC018450.1, AC018511.2, AC018521.2, AC018690.1, AC020659.2, AC021534.1, AC022537.1, AC022706.1, AC025857.2, AC026471.1, AC027373.1, AC027801.1, AC027801.4, AC034102.3, AC037487.1, AC064807.4, AC067930.1, AC073508.3, AC078795.1, AC078795.2,
AC078929.1, AC079305.1, AC080013.3, AC083801.2, AC083806.2, AC084125.1, AC084211.1, AC087190.2, AC087239.1, AC090116.1, AC090193.1, AC090539.1, AC092127.1, AC092818.1, AC092953.2, AC097358.2, AC100823.1, AC103952.1, AC104123.1, AC107294.1, AC107886.1, AC112907.1, AC113143.1, AC114488.3, AC116025.2,
AC117394.2, AC124944.1, AC125603.3, AC128709.1, AC128709.3, AC129510.1, ACAD10, ACAP2, ACP2, ACP3, ACSL3, ACSS3, ACTR1A, ACVR2B-AS1, ADAM18, ADAM9, ADGRD1, ADIPOQ, AFF1, AGBL2, AK5, AKAP10, AKAP2, AKR1C3, AL031593.1,
AL049838.1, AL079343.1, AL121928.1, AL121985.1, AL133370.1, AL133410.2, AL136987.1, AL137024.1, AL137798.1, AL138760.1, AL157392.4, AL158152.2, AL353052.2, AL353622.2, AL353633.1, AL353708.3, AL356364.1, AL445222.1, AL592430.2, AL662844.3, AL929236.1, ALDH18A1, ALG3, AMBRA1, ANAPC7,
ANK3, ANKFN1, ANKRD17, ANLN, ANP32E, ANXA2, AP000470.1, AP000763.4, AP000781.1, AP001439.1, AP002815.1, AP002856.2, AP003354.1, AP003472.2, AP2B1, AP2M1, ARFGEF1, ARHGAP17, ARHGAP27, ARHGEF12, ARHGEF2, ARHGEF26-AS1, ARID5A, ARID5B, ARNT,
ARPC3, ARPIN, ARPIN-AP3S2, ARPP21, ARRDC1, ARSB, ASF1A, ASNSD1, ASPM, ASRGL1, ATAD1, ATF3, ATG7, ATMIN, ATP11B, ATP13A3, ATP13A4, ATP13A5, ATP1A4, ATP2A2, ATP5F1C, ATP5MJ, ATP6V0A1, ATP6V1H, ATP8B2,
ATXN2, AZIN1, B3GALT6, B4GALT5, BACE2, BANP, BCR, BDH1, BDNF-AS, BEND7, BICC1, BICD1, BLTP1, BRD2, BRD3OS, BRWD1, BSX, BTNL12P, BUD13, BUD31, BZW2, C10orf88, C12orf43, C12orf74, C17orf75,
C1orf122, C1orf52, C1orf53, C2orf76, C8orf44, CACNA2D1, CADM1, CADM2, CAMSAP1, CAND1, CANX, CAPRIN2, CASC16, CASP2, CBX4, CC2D2B, CCDC183, CCDC39-AS1, CCDC57, CCDC59, CCDC6, CCNE2, CCNO, CCSER2, CCT8,
CD55, CD59, CD82, CDC14A, CDC42SE1, CDK13, CDK5RAP1, CEBPB-AS1, CEP250, CEP350, CEP44, CEP70, CEP83, CFAP45, CFL1P1, CHAC1, CHD2, CHD7, CICP12, CIITA, CLASP1, CLCN2, CLDN1, CLINT1, CLNK,
CLPX, CLVS1, CMAHP, CNOT12, CNOT8, CNTD1, COL18A1, COL21A1, COL28A1, COPZ1, COQ8A, COTL1, COX4I1, COX5A, CPD, CPVL-AS2, CRADD, CREB5, CREBBP, CRISPLD2, CRPPA, CSMD3, CTDSP2, CTNNA1, CUEDC1,
CYB5D1, CYB5R1, CYP2AB1P, CYP46A1, CYTH4, DAAM1, DAGLB, DBI, DDHD1, DDIT4, DDX41, DDX54, DDX55, DDX56, DECR2, DENND1B, DENND4C, DERA, DGLUCY, DHRS2, DHX29, DHX58, DIXDC1, DLG1, DMAC2L,
DNAAF1, DNAAF11, DNAAF19, DNAJC19, DNAJC30, DNAJC6, DNAJC7, DNAJC9, DNAJC9-AS1, DNASE1, DPH7, DRAM1, DSCAM, DSCR9, DUSP6, DYNLL1, DZANK1, DZIP1L, ECE2, ECT2, EEF1A1P23, EEF1AKMT3, EEPD1, EFCAB5, EFHD1,
EFTUD2, EGFL7, EGR2, EHHADH, EHHADH-AS1, EID1, EIF2AK4, EIF2B1, EIF2B5, EIF2S3, EIF3E, EIF3J, EIF4A1, EIF4A2, EIF4A2P5, EIF4G1, EIF4G3, EIF5, ELMO1, ELOBP2, ELOVL3, EML3, ENAH, ENKUR, ENSG00000124224,
ENSG00000139323, ENSG00000140650, ENSG00000145075, ENSG00000146147, ENSG00000149557, ENSG00000166272, ENSG00000178503, ENSG00000181355, ENSG00000196295, ENSG00000197099, ENSG00000200649, ENSG00000203761, ENSG00000214289, ENSG00000214900, ENSG00000215154, ENSG00000215367, ENSG00000219608, ENSG00000221990, ENSG00000223117, ENSG00000224187, ENSG00000225678, ENSG00000225712, ENSG00000226745, ENSG00000227028, ENSG00000227036,
ENSG00000227038, ENSG00000227141, ENSG00000227702, ENSG00000227905, ENSG00000228242, ENSG00000228737, ENSG00000228917, ENSG00000229155, ENSG00000229325, ENSG00000230021, ENSG00000230457, ENSG00000230564, ENSG00000230832, ENSG00000230845, ENSG00000231245, ENSG00000231795, ENSG00000231840, ENSG00000232486, ENSG00000232492, ENSG00000233058, ENSG00000233098, ENSG00000233099, ENSG00000233170, ENSG00000233491, ENSG00000233643,
ENSG00000233825, ENSG00000234513, ENSG00000234548, ENSG00000234962, ENSG00000235088, ENSG00000235101, ENSG00000235316, ENSG00000235790, ENSG00000235944, ENSG00000236146, ENSG00000236200, ENSG00000236292, ENSG00000236420, ENSG00000237645, ENSG00000238178, ENSG00000238837, ENSG00000239453, ENSG00000239602, ENSG00000240216, ENSG00000242111, ENSG00000242206, ENSG00000243300, ENSG00000244060, ENSG00000244193, ENSG00000244652,
ENSG00000245330, ENSG00000247570, ENSG00000249485, ENSG00000249572, ENSG00000250031, ENSG00000250853, ENSG00000250972, ENSG00000251111, ENSG00000251151, ENSG00000251433, ENSG00000251682, ENSG00000253105, ENSG00000253552, ENSG00000253603, ENSG00000254388, ENSG00000254786, ENSG00000255236, ENSG00000256637, ENSG00000256664, ENSG00000257155, ENSG00000257426, ENSG00000257599, ENSG00000257921, ENSG00000258300, ENSG00000258466,
ENSG00000259315, ENSG00000259664, ENSG00000259709, ENSG00000260234, ENSG00000260498, ENSG00000260572, ENSG00000261437, ENSG00000262879, ENSG00000264058, ENSG00000264545, ENSG00000266036, ENSG00000266202, ENSG00000267355, ENSG00000267595, ENSG00000267658, ENSG00000270149, ENSG00000270177, ENSG00000270192, ENSG00000270296, ENSG00000270987, ENSG00000270993, ENSG00000271113, ENSG00000272772, ENSG00000272989, ENSG00000273049,
ENSG00000273812, ENSG00000274051, ENSG00000274116, ENSG00000274755, ENSG00000276490, ENSG00000277599, ENSG00000278050, ENSG00000278580, ENSG00000278888, ENSG00000278896, ENSG00000278963, ENSG00000279071, ENSG00000279130, ENSG00000279204, ENSG00000279521, ENSG00000279671, ENSG00000279901, ENSG00000280046, ENSG00000280117, ENSG00000281039, ENSG00000281079, ENSG00000283411, ENTPD1-AS1, EPHX1, EPS8,
EPS8L3, ERAL1, ERC1, ERGIC2, ERMAP, ESCO2, ETFA, ETV5, EXOC5, EXOSC10, EXOSC2, EXPH5, EYA1, FABP6, FAHD1, FAM107B, FAM131A, FAM133B, FAM13C, FAM20B, FAR2, FBN1, FBXL18, FBXL2, FBXO38,
FCHSD1, FCRL4P1, FHL1P1, FKBP15, FLNC, FNBP4, FNDC3B, FNTA, FOCAD, FOXJ1, FOXQ1, FPGS, FRMD3, FRMD4A, FRS2, FSIP1, FXR1, FZD3, G3BP1, GABPB2, GAK, GALK2, GALNT10, GARS1, GATC,
GDAP1, GDF5, GGACT, GLRX, GMNN, GNA12, GNAT3, GNB4, GNRHR2, GOLPH3L, GORAB, GOT1, GOT1-DT, GPAA1, GPHN, GPS1, GPSM3, GPX3, GPX8, GRAMD1B, GRAMD2A, GREB1, GREB1L, GRIP2, GRM6,
GSE1, GSE1-AS1, GSTA3, GTF2IRD1, GZF1, H2AZ2, H2AZ2-DT, H3-3B, HAGH, HCG18, HEATR1, HEATR5A, HECTD1, HEG1, HERC3, HERC6, HGH1, HINFP, HIPK3, HMGB1P30, HMGB3P22, HNRNPA1, HNRNPF, HOXC10, HRGP1,
HSBP1L1, HSPA8, HSPA9, HSPB1, HTR3D, HTR3E, IARS1, ICE1, IDI1, IDI2-AS1, IFIT5, IGF1R, IGF2BP2, IGF2BP3, IL5RA, IL6ST-DT, INPP4B, INSM2, INTS15, INTS3, INTS6, INTS8, IPO5, IQCF3, IQCF4P,
ISLR2, ISLR2-AS1, ITGA9-AS1, ITGB2, ITLN1, IVNS1ABP, IYD, JMJD1C, JMJD6, JMY, JPH1, JTB, JTB-DT, JUP, KCNB1, KCNG3, KCNMA1-AS2, KCNMB2, KCNMB3, KCTD3, KDM2A, KDM5B, KF459542.1, KIAA0319L, KIAA1671,
KIF12, KIF23, KIFAP3, KIFC2, KIRREL3, KLF10, KLHDC1, KLHL12, KLHL2, KLHL38, KMT2A, KMT2E, KMT5A, KNL1, KPNB1, KPNB1-DT, KRT19, KRT222, KRT28, KRT74, KRT81, KRT8P37, KRT8P46, KRTAP10-3, KRTAP16-1,
KRTAP3-1, KSR1, LAPTM4A, LASP1, LCN2, LCN8, LCOR, LDHB, LETR1, LIMCH1, LIN28A, LIN7C, LINC00160, LINC00293, LINC00501, LINC00552, LINC00560, LINC00578, LINC00690, LINC00885, LINC00967, LINC01016, LINC01089, LINC01162, LINC01192,
LINC01322, LINC01327, LINC01585, LINC02015, LINC02052, LINC02057, LINC02282, LINC02303, LINC02324, LINC02471, LINC02716, LINC02762, LINC02790, LINC02889, LINC02950, LINC02951, LINC02985, LINC02997, LINC03015, LITATS1, LMNA, LNCOG, LOC100129589, LOC100652758, LOC100996437,
LOC101927269, LOC101927702, LOC105370777, LOC105371887, LOC107984010, LOC107984399, LOC124900275, LOC124900361, LOC124900473, LOC124900555, LOC124900559, LOC124901582, LOC124901990, LOC124902105, LOC124902453, LOC124903026, LOC124904890, LOC127814295, LPP, LRCH3, LRP4, LRRC26, LRRC45, LRRCC1, LRRFIP1,
LRRIQ1, LSG1, LTBP3, LUC7L, LYPLA1, LYPLAL1, LYPLAL1-DT, LYRM9, MAD1L1, MAGI2, MAP1LC3B2, MAP3K12, MAP3K4, MAP4K5, MAP6D1, MAPK6, MAPK7, MAPKAPK5, MAPKAPK5-AS1, MAPRE2, MARK3, MARS1, MATCAP2, MBD4, MBNL1,
MBNL2, MCF2L2, MCM9, MDM2, MEF2A, MEF2D, MEIS2, Metazoa_SRP, METTL1, METTL25, MEX3A, MFRP, MFSD11, MGA, MIDEAS, MIF4GD, MIF4GD-DT, MINDY3, MINDY4B, MIOS, MIR1251, MIR125B1, MIR148A, MIR155HG, MIR181A2HG,
MIR2117HG, MIR3621, MIR4259, MIR4280HG, MIR4422HG, MIR4448, MIR4511, MIR5694, MIR618, MIR6774, MIR8070, MIR8084, MIR875, MISO1, MME, MOAP1, MOB4, MORF4L1, MRLN, MROH1, MRPL13, MRPL3, MRPL35P2, MRPL39, MRPL42P6,
MRPL58, MRPS15, MRPS18B, MRPS22, MRPS35, MT-CO1, MT-ND4, MT-ND5, MT-ND6, MT-TA, MT-TE, MT-TH, MT-TL2, MT-TS2, MT-TT, MT-TW, MTA1, MTAP, MTCO3P12, MTG2, MTHFD1, MTHFD2L, MTMR4, MTND5P11, MTREX,
MTRR, MTX1, MUC4, MXRA7, MXRA8, MYBPC1, MYEF2, MYF5, MYO1C, MYZAP, NAA38, NANOGNBP2, NAP1L5P1, NARS2, NAT10, NCALD, NCAM2, NCBP1, NCF4-AS1, NCOR2, NDE1, NDRG3, NDUFAF6, NDUFB1P2, NDUFB5,
NDUFS4, NEMP1, NFE2L2, NFIB, NFX1, NIT1, NLGN1, NOL3, NPAS3, NPM3, NR1D1, NR1H3, NR2C1, NR3C1, NR5A2, NR6A1, NRG3, NRG4, NSL1, NSMAF, NSMCE1, NSMCE2, NSMF, NTAN1P3, NTM,
NUBPL, NUCLEOLIN, NUDT4, NUDT5, NUDT9, NUF2, NUP107, NUP214, NUPR1, NXPH3, OAS2, OGA, OGDH, OIP5, OPA1, OPA1-AS1, OR10AA1P, OR10G8, OR4D7P, OR4S1, OR5B3, OR6X1, OR8B5P, OR8G7P, ORAI1,
ORAI3, OSBPL8, OSR2, OTUB2, OXR1, P2RX7, PABPC1, PADI4, PAK2, PALM2, PAM16, PARL, PARP14, PBX1, PBXIP1, PCDHB5, PCDHGC3, PDAP1, PDE4DIP, PDE6C, PDGFRB, PDIA5, PEX14, PEX5L, PEX5L-AS2,
PFDN2, PGBD2, PGCKA1, PHACTR4, PHF14, PHF19, PHF20, PHF20L1, PIERCE2, PIGB, PIGBOS1, PIGX, PIK3CA, PIK3CA-DT, PIK3CB, PIP5K1A, PITRM1, PKHD1L1, PLA2G4E, PLA2G6, PLCH1, PLD1, PLEKHA8P1, PLEKHO1, PLIN1,
PLS1, PMEL, PNPLA6, PNPLA7, POC1B-GALNT4, POFUT1, POLB, POLR2H, POU2AF1, POU6F1, PPIB, PPM1L, PPP1R10, PPP1R15B, PPP1R3F, PPP2CA, PPP2R5C, PPP3CB, PPP3CB-AS1, PPRC1, PRANCR, PRDM1, PRICKLE3, PRKAB1, PRKAB1-AS1,
PRKAB2, PRKD1, PRLR, PROSER2, PROSER3, PROX1, PROX1-AS1, PRPF40B, PRR14, PRR15, PRR7, PSAT1, PSMB3, PSMC6, PSMD2, PSTK, PSTPIP1, PTK2, PTPN7, PTPRQ, PWWP2A, PYCR1, PYROXD1, R3HDM2, RAB27A,
RAB2A, RAB31, RAB4A, RAB5B, RAB5IF, RABEPK, RABGAP1, RAC1P9, RAD23B, RAD51, RAD51-AS1, RALA, RALGAPA1, RALGAPB, RANBP17, RAP2B, RAPGEF3, RAPGEF5, RAPGEF6, RASGEF1B, RBL2, RBM27, RBM27-POU4F3, RECQL5, RFC4,
RFC5, RFFL, RFNG, RGMB, RGMB-AS1, RGS4, RGS5, RGS9, RGSL1, RIC1, RITA1, RN7SKP202, RN7SKP38, RN7SKP92, RN7SL229P, RN7SL381P, RN7SL630P, RN7SL73P, RN7SL79P, RNA5SP127, RNA5SP190, RNA5SP273, RNA5SP352, RNA5SP45, RNA5SP479,
RNF13, RNF144B, RNF157, RNF216, RNF43, RNF7, RNLS, RNU1-70P, RNU2-17P, RNU2-25P, RNU2-63P, RNU5E-10P, RNU6-1014P, RNU6-1109P, RNU6-1201P, RNU6-1248P, RNU6-1317P, RNU6-172P, RNU6-26P, RNU6-380P, RNU6-406P, RNU6-518P, RNU6-534P, RNU6-552P, RNU6-621P,
RNU6-638P, RNU6-681P, RNU6-70P, RNU6ATAC3P, RNU6ATAC41P, RNU6ATAC42P, RNU7-120P, RNU7-18P, RNU7-54P, ROBO2, ROBO3, ROM1, RPA1, RPH3A, RPL12P24, RPL18P10, RPL21P29, RPL21P42, RPL22L1, RPL24, RPL30P13, RPL34P10, RPL36P20, RPL37P18, RPL4,
RPL5P24, RPL6, RPL6P7, RPL7L1P2, RPL7L1P8, RPS10P22, RPS15AP26, RPS18P6, RPS20P15, RPS26, RPS27AP8, RPS4XP12, RPS6KC1, RPS7P11, RPSAP31, RRP12, RSF1, RSL24D1, RSRC2, RSU1, RUVBL1, S100A12, S100A4, S1PR5, SACK1A,
SAMD7, SARS2, SBNO1, SC5D, SCAMP5, SCGB1A1, SEC11A, SEC62, SEMA4A, SENP2, SENP5, SEPTIN4-AS1, SERPINA6, SETD5, SH2B2, SH3BP5, SH3GL1, SHC4, SHFL, SHLD2, SHMT1, SINHCAF, SKAP1, SKIL, SKP1,
SLC17A2, SLC1A5, SLC20A2, SLC22A5, SLC24A1, SLC25A19, SLC2A4RG, SLC30A8, SLC31A1, SLC33A1, SLC35B1, SLC35F5, SLC37A4, SLC3A2, SLC44A1, SLC48A1, SLC5A4P1, SLC6A6, SLC7A11, SLC9C1, SLEAR, SLF1, SMAD1, SMAD3-AS1, SMARCD2,
SMARCE1, SMCP, SMIM14, SMIM14-DT, SMIM3, SMURF2, SMYD2, SNCA, SNCA-AS1, SNHG1, SNHG11, SNHG21, SNHG32, SNORA60, SNORA63B, SNORA67, SNORA71E, SNORA81, SNORD18C, SNORD25, SNORD26, SNORD27, SNORD28, SNORD48, SNRPA1,
SNTG1, SNX1, SNX2, SNX27, SORL1, SORL1-AS1, SOX2-OT, SOX4, SPA17, SPAG9, SPECC1, SPECC1-DT, SPEN, SPIDR, SPINK5, SPINT1, SPOCD1, SPRYD3, SPSB1, SQOR, SRCAP, SRCAP-AS1, SRCIN1, SRD5A1, SRGAP1,
SRP68, SRPRA, SRPRB, SRRM2, SRSF2, SRSF9, SSH2, SSR3, ST3GAL1, ST3GAL4, ST6GAL1, ST6GALNAC4, ST8SIA1, STAB2, STAM, STAM-DT, STARD3, STAT3, STAT6, STC2, STK3, STRBP, STRN3, STT3A, STYXL2,
SUFU, SUOX, SUPT4H1, SUSD6, SUV39H2, SWT1, SYNE1, SYT14, SYTL2, TAF5L, TAFA2, TAOK3, TAPT1, TARBP2, TARDBP, TARS1, TAT-AS1, TATDN3, TBC1D16, TBL1XR1, TCEA2, TCF25, TCTN1, TDRKH-AS1, TEFM,
TEX47, TEX48, TFAP2A, TFDP2, THAP2, THBS3, THNSL1, THRA, TIGD6, TIMM10, TIMM44, TIMMDC1, TIPARP, TM2D2, TM9SF3, TMBIM6, TMEM100, TMEM101, TMEM106C, TMEM167A, TMEM186, TMEM192, TMEM25, TMEM39A, TMEM41A,
TMEM44, TMEM63A, TMEM9, TMEM94, TMPRSS13, TMSB4XP4, TNFRSF12A, TNFSF15, TNIK, TNIP1, TNK2, TNNC1, TNS2, TNS3, TOP1MT, TOR1AIP1, TOR3A, TPM4, TPRKB, TRA2B, TRAPPC9, TRDMT1, TRIB3, TRIM2, TRIM39,
TRIM39-RPP21, TRIM41, TRIM55, TRIM59, TRIM67-AS1, TRIQK, TRPC6, TRPM3, TRPT1, TRPV4, TRUB1, TSEN15, TSNAX, TSNAX-DT, TSPAN19, TSTD1, TTC21A, TTC36-AS1, TTPAL, TXNDC8, TXNIP, TXNRD1, UBALD1, UBE2T, UBE3A,
UBP1, UBR4, UCHL5, ULBP1, ULK2, ULK4, UNC13C, UNC13D, UQCRB, UQCRB-AS1, UQCRQ, URM1, UTP18, UTP23, UTS2B, VCPKMT, VDR, VGLL1, VPS13B, VPS13B-DT, VPS26B, VPS41, VPS45, VPS8, VWA5B2,
WASHC4, WDR49, WIPF2, WNT1, WWP2, XKR4, XPO7, XXYLT1, YEATS4, YTHDF3, YWHAZ, Y_RNA, ZBTB35, ZC3H12A, ZC3H7A, ZCCHC24, ZDHHC19, ZFAND2A, ZFAND6, ZFC3H1, ZFPM2, ZFR, ZFTRAF1, ZHX1, ZMYND11,
ZNF133, ZNF140, ZNF141, ZNF165, ZNF19, ZNF207, ZNF383, ZNF385A, ZNF540, ZNF571, ZNF585B, ZNF621, ZNF736, ZNF766, ZNF875, ZPLD1
